Compound: GSK257997A
Species: Homo sapiens
Database: Probes & Drugs

Targets (4):
- ACVR1B (activin A receptor type 1B): inhibitor; biochemical pActivity 6.37
- PRKD2 (protein kinase D2): inhibitor; biochemical pActivity 6.39
- PRKD3 (protein kinase D3): inhibitor; biochemical pActivity 5.8
- TGFBR1 (transforming growth factor beta receptor 1): inhibitor; biochemical pActivity 7.12; cellular pActivity 6.58
